microRNA set: HIST1H1C
Species: Homo sapiens
Database: miEAA, miRTarBase mature

microRNAs (22):
- hsa-let-7b-5p
- hsa-miR-1276
- hsa-miR-146a-3p
- hsa-miR-16-5p
- hsa-miR-186-5p
- hsa-miR-18a-3p
- hsa-miR-27b-3p
- hsa-miR-324-3p
- hsa-miR-34a-5p
- hsa-miR-3940-5p
- hsa-miR-423-5p
- hsa-miR-4507
- hsa-miR-4766-5p
- hsa-miR-5693
- hsa-miR-629-5p
- hsa-miR-652-3p
- hsa-miR-6822-3p
- hsa-miR-6839-3p
- hsa-miR-760
- hsa-miR-8057
- hsa-miR-98-5p
- hsa-miR-99b-5p
